Organism: Candida tropicalis MYA-3404
Source: Gene Ontology annotations
Aspect: molecular function
Evidence codes: IEA electronic annotation

Genes annotated directly (2):
- CTRG_01099 (uncharacterized protein): enables, IEA
- CTRG_01730 (uncharacterized protein): enables, IEA

GO term: riboflavin reductase (NADPH) activity
Catalysis of the reaction: reduced riboflavin + NADP+ = riboflavin + NADPH + 2 H+.
Identifier: GO:0042602
Synonyms: NADPH-riboflavin oxidoreductase activity
Parent terms: is a riboflavin reductase [NAD(P)H] activity
